perinuclear region of cytoplasm (GO:0048471) (part 2 of 2)
Homo sapiens, miEAA, GO Annotations indirect mature

microRNAs, continued:
hsa-miR-3934-3p, hsa-miR-616-5p, hsa-miR-1264, hsa-miR-6741-5p, hsa-miR-6086, hsa-miR-6807-5p, hsa-miR-125a-3p, hsa-miR-320a-3p, hsa-miR-652-5p, hsa-miR-5582-3p, hsa-miR-6777-3p, hsa-miR-6761-5p, hsa-miR-4707-3p, hsa-miR-3622b-3p, hsa-miR-216b-3p, hsa-miR-6884-5p, hsa-miR-6817-3p, hsa-miR-562, hsa-miR-211-3p, hsa-miR-3149, hsa-miR-7156-5p, hsa-miR-3120-3p, hsa-miR-4293, hsa-miR-7975, hsa-miR-5588-3p,
hsa-miR-665, hsa-miR-4684-5p, hsa-miR-6823-5p, hsa-miR-2276-3p, hsa-miR-3124-3p, hsa-miR-487b-3p, hsa-miR-5585-3p, hsa-miR-144-3p, hsa-miR-302b-5p, hsa-miR-5194, hsa-miR-3913-5p, hsa-miR-6874-5p, hsa-miR-3615, hsa-miR-1243, hsa-miR-4639-5p, hsa-miR-208b-3p, hsa-miR-3190-3p, hsa-miR-33a-5p, hsa-miR-4286, hsa-miR-6887-3p, hsa-miR-3173-5p, hsa-miR-4735-3p, hsa-miR-129-5p, hsa-miR-4281, hsa-miR-372-3p,
hsa-let-7d-3p, hsa-miR-6745, hsa-miR-8075, hsa-miR-138-2-3p, hsa-miR-133b, hsa-miR-2467-5p, hsa-miR-8060, hsa-miR-4724-3p, hsa-miR-510-5p, hsa-miR-6795-3p, hsa-miR-3121-3p, hsa-miR-624-3p, hsa-miR-3155b, hsa-miR-7853-5p, hsa-miR-6078, hsa-miR-548bb-3p, hsa-miR-6766-5p, hsa-miR-652-3p, hsa-miR-337-3p, hsa-miR-8077, hsa-miR-4717-5p, hsa-miR-6743-3p, hsa-miR-4653-3p, hsa-miR-216a-5p, hsa-miR-6881-3p,
hsa-miR-128-2-5p, hsa-miR-4745-5p, hsa-miR-6732-3p, hsa-miR-6074, hsa-miR-5047, hsa-miR-885-5p, hsa-miR-558, hsa-miR-4730, hsa-miR-6130, hsa-miR-518f-3p, hsa-miR-3670, hsa-miR-4715-3p, hsa-miR-183-3p, hsa-miR-374a-3p, hsa-miR-136-3p, hsa-miR-299-5p, hsa-miR-1279, hsa-miR-5196-3p, hsa-miR-296-3p, hsa-miR-219a-1-3p, hsa-miR-4427, hsa-miR-4253, hsa-miR-103a-2-5p, hsa-miR-4671-3p, hsa-miR-384,
hsa-miR-6842-3p, hsa-miR-6720-5p, hsa-miR-548an, hsa-miR-3163, hsa-miR-320c, hsa-miR-579-3p, hsa-miR-6787-3p, hsa-miR-3138, hsa-miR-1253, hsa-miR-3137, hsa-miR-1268a, hsa-miR-6800-3p, hsa-miR-3672, hsa-miR-517c-3p, hsa-miR-574-3p, hsa-miR-515-3p, hsa-miR-650, hsa-miR-4278, hsa-miR-6736-3p, hsa-miR-3158-3p, hsa-miR-5002-5p, hsa-miR-1343-5p, hsa-miR-132-3p, hsa-miR-4434, hsa-miR-3180-5p,
hsa-miR-4793-3p, hsa-miR-324-3p, hsa-miR-1193, hsa-miR-26b-5p, hsa-miR-6854-5p, hsa-miR-1265, hsa-miR-492, hsa-miR-4471, hsa-miR-6765-3p, hsa-miR-339-3p, hsa-miR-6715b-5p, hsa-miR-874-5p, hsa-miR-222-5p, hsa-miR-466, hsa-miR-6875-5p, hsa-miR-6715a-3p, hsa-miR-3194-5p, hsa-miR-6790-3p, hsa-miR-99a-5p, hsa-miR-4443, hsa-miR-6855-5p, hsa-miR-452-3p, hsa-miR-606, hsa-miR-1914-3p, hsa-miR-523-5p,
hsa-miR-126-5p, hsa-miR-5703, hsa-miR-889-3p, hsa-miR-7847-3p, hsa-miR-6823-3p, hsa-miR-1268b, hsa-miR-2116-5p, hsa-miR-1304-3p, hsa-miR-5692c, hsa-let-7c-5p, hsa-miR-5704, hsa-miR-5003-3p, hsa-miR-4796-5p, hsa-miR-219b-3p, hsa-miR-365b-5p, hsa-miR-5191, hsa-miR-660-3p, hsa-miR-4319, hsa-miR-148a-5p, hsa-miR-4795-3p, hsa-miR-593-5p, hsa-miR-8054, hsa-miR-4703-5p, hsa-miR-93-5p, hsa-miR-339-5p,
hsa-miR-6859-3p, hsa-miR-6508-3p, hsa-miR-550a-5p, hsa-miR-30a-3p, hsa-miR-1468-3p, hsa-miR-6746-5p, hsa-miR-8485, hsa-miR-6889-3p, hsa-miR-378a-5p, hsa-miR-3928-3p, hsa-miR-7978, hsa-miR-362-5p, hsa-miR-3174, hsa-miR-328-3p, hsa-miR-6804-5p, hsa-miR-6892-5p, hsa-miR-4533, hsa-miR-4292, hsa-miR-186-5p, hsa-miR-3182, hsa-miR-3529-5p, hsa-miR-4796-3p, hsa-miR-431-5p, hsa-miR-3180-3p, hsa-miR-1260b,
hsa-miR-371a-5p, hsa-miR-198, hsa-miR-7150, hsa-miR-4260, hsa-miR-5004-3p, hsa-miR-4692, hsa-miR-29a-3p, hsa-miR-552-3p, hsa-miR-5089-5p, hsa-miR-3168, hsa-miR-548b-3p, hsa-miR-19a-3p, hsa-miR-744-5p, hsa-miR-4654, hsa-miR-6860, hsa-miR-520b-3p, hsa-miR-3144-3p, hsa-miR-548ad-3p, hsa-miR-4522, hsa-miR-483-5p, hsa-miR-3129-3p, hsa-miR-3135b, hsa-miR-33a-3p, hsa-miR-27a-3p, hsa-miR-125b-2-3p,
hsa-miR-506-3p, hsa-let-7a-2-3p, hsa-miR-3918, hsa-miR-199b-5p, hsa-miR-3183, hsa-miR-124-3p, hsa-miR-4778-5p, hsa-miR-6765-5p, hsa-miR-190a-3p, hsa-miR-7161-3p, hsa-miR-876-5p, hsa-miR-497-5p, hsa-miR-4316, hsa-miR-4503, hsa-miR-200a-3p, hsa-miR-6750-3p, hsa-miR-642b-5p, hsa-miR-514a-5p, hsa-miR-4711-5p, hsa-miR-30a-5p, hsa-miR-661, hsa-miR-6876-3p, hsa-miR-4288, hsa-miR-4653-5p, hsa-miR-141-3p,
hsa-miR-4643, hsa-miR-627-5p, hsa-miR-589-3p, hsa-miR-3912-5p, hsa-miR-455-3p, hsa-miR-486-5p, hsa-miR-221-3p, hsa-miR-4270, hsa-miR-377-3p, hsa-miR-4474-3p, hsa-miR-1303, hsa-miR-3173-3p, hsa-miR-3922-3p, hsa-miR-346, hsa-miR-3916, hsa-miR-3145-3p, hsa-miR-24-1-5p, hsa-miR-6805-5p, hsa-miR-3655, hsa-miR-4655-5p, hsa-miR-769-3p, hsa-miR-1915-3p, hsa-miR-6762-3p, hsa-miR-6133, hsa-miR-1288-5p,
hsa-miR-921, hsa-miR-924, hsa-miR-372-5p, hsa-miR-4492, hsa-miR-939-5p, hsa-miR-4294, hsa-miR-28-5p, hsa-miR-4731-3p, hsa-miR-10a-3p, hsa-miR-4476, hsa-miR-6733-5p, hsa-miR-6759-5p, hsa-miR-6840-3p, hsa-miR-548t-5p, hsa-miR-30c-2-3p, hsa-miR-548at-5p, hsa-miR-3161, hsa-miR-568, hsa-miR-4701-3p, hsa-miR-520d-5p, hsa-miR-3678-3p, hsa-miR-5093, hsa-miR-6780b-5p, hsa-miR-148b-5p, hsa-miR-6736-5p,
hsa-miR-4633-5p, hsa-miR-655-3p, hsa-miR-1304-5p, hsa-miR-6809-3p, hsa-miR-1244, hsa-miR-6867-3p, hsa-miR-147a, hsa-miR-4757-3p, hsa-miR-3612, hsa-miR-127-5p, hsa-miR-3126-5p, hsa-miR-296-5p, hsa-miR-7111-3p, hsa-miR-1207-3p, hsa-miR-3666, hsa-miR-5699-3p, hsa-miR-4695-3p, hsa-miR-6828-5p, hsa-miR-6845-3p, hsa-miR-125b-5p, hsa-miR-2052, hsa-miR-526b-3p, hsa-miR-7846-3p, hsa-miR-151a-3p, hsa-miR-6742-3p,
hsa-miR-4786-5p, hsa-miR-4756-5p, hsa-miR-6744-5p, hsa-miR-4477a, hsa-miR-4800-5p, hsa-miR-132-5p, hsa-miR-5003-5p, hsa-miR-1233-5p, hsa-miR-1298-5p, hsa-miR-4323, hsa-miR-320b, hsa-miR-299-3p, hsa-miR-4696, hsa-miR-100-3p, hsa-miR-4709-3p, hsa-miR-4707-5p, hsa-miR-4760-3p, hsa-miR-6826-5p, hsa-miR-4758-5p, hsa-miR-6883-5p, hsa-miR-1200, hsa-miR-1293, hsa-miR-5701, hsa-miR-5010-3p, hsa-miR-4508,
hsa-miR-224-3p, hsa-miR-572, hsa-miR-520d-3p, hsa-miR-135a-3p, hsa-miR-6771-5p, hsa-miR-4311, hsa-miR-1178-5p, hsa-miR-7157-3p, hsa-miR-516a-5p, hsa-miR-759, hsa-miR-139-3p, hsa-miR-378a-3p, hsa-miR-4423-5p, hsa-miR-6790-5p, hsa-miR-429, hsa-miR-6839-5p, hsa-miR-762, hsa-miR-628-5p, hsa-miR-4255, hsa-miR-23a-3p, hsa-miR-301b-3p, hsa-miR-555, hsa-miR-5006-5p, hsa-miR-4782-5p, hsa-miR-3691-5p,
hsa-miR-4668-3p, hsa-miR-383-3p, hsa-miR-486-3p, hsa-miR-331-5p, hsa-miR-3925-3p, hsa-miR-4326, hsa-miR-377-5p, hsa-miR-8055, hsa-miR-3125, hsa-miR-3192-5p, hsa-miR-30c-5p, hsa-miR-4505, hsa-miR-4496, hsa-miR-4769-3p, hsa-miR-8066, hsa-miR-4482-3p, hsa-miR-4269, hsa-miR-150-3p, hsa-miR-107, hsa-miR-629-5p, hsa-miR-3649, hsa-miR-3159, hsa-miR-3685, hsa-miR-335-3p, hsa-miR-647,
hsa-miR-125a-5p, hsa-miR-4475, hsa-miR-654-5p, hsa-miR-7-1-3p, hsa-miR-526b-5p, hsa-miR-8053, hsa-miR-1270, hsa-miR-4801, hsa-miR-21-5p, hsa-miR-3923, hsa-miR-504-5p, hsa-miR-6826-3p, hsa-miR-27b-3p, hsa-miR-6134, hsa-miR-197-5p, hsa-miR-4746-3p, hsa-miR-4733-5p, hsa-miR-195-3p, hsa-miR-7152-5p, hsa-miR-454-5p, hsa-miR-516b-5p, hsa-miR-5694, hsa-miR-578, hsa-miR-134-3p, hsa-miR-600,
hsa-miR-448, hsa-miR-7106-3p, hsa-miR-6799-5p, hsa-miR-26a-5p, hsa-miR-1185-2-3p, hsa-miR-3659, hsa-miR-512-5p, hsa-miR-6080, hsa-miR-6869-5p, hsa-miR-525-5p, hsa-miR-379-3p, hsa-miR-6872-3p, hsa-miR-8081, hsa-miR-373-3p, hsa-miR-4432, hsa-miR-4535, hsa-miR-4507, hsa-miR-5590-5p, hsa-miR-1302, hsa-miR-6820-3p, hsa-miR-6806-5p, hsa-miR-6776-5p, hsa-miR-637, hsa-miR-8063, hsa-miR-3199,
hsa-miR-548ae-3p, hsa-miR-184, hsa-miR-615-5p, hsa-miR-548p, hsa-miR-610, hsa-miR-32-3p, hsa-miR-451a, hsa-miR-6812-5p, hsa-miR-551b-3p, hsa-miR-6753-5p, hsa-miR-450a-1-3p, hsa-miR-539-5p, hsa-miR-4999-5p, hsa-miR-4777-5p, hsa-miR-1323, hsa-miR-522-3p, hsa-miR-584-3p, hsa-miR-6873-5p, hsa-miR-4733-3p, hsa-miR-8072, hsa-miR-635, hsa-miR-4463, hsa-miR-1252-3p, hsa-miR-4640-3p, hsa-miR-548n,
hsa-miR-4498, hsa-miR-4714-3p, hsa-miR-6841-3p, hsa-miR-640, hsa-miR-1908-5p, hsa-miR-484, hsa-miR-548aj-5p, hsa-miR-6815-5p, hsa-miR-6516-3p, hsa-miR-1257, hsa-miR-6781-5p, hsa-miR-302e, hsa-miR-1292-3p, hsa-miR-4500, hsa-miR-148a-3p, hsa-miR-1909-3p, hsa-miR-3180, hsa-miR-664b-5p, hsa-miR-214-3p, hsa-miR-6780a-3p, hsa-miR-4297, hsa-miR-548ad-5p, hsa-miR-4728-5p, hsa-miR-761, hsa-miR-194-5p,
hsa-miR-6514-5p, hsa-miR-1236-3p, hsa-miR-3129-5p, hsa-miR-4722-5p, hsa-miR-4330, hsa-miR-7845-5p, hsa-miR-937-5p, hsa-miR-3167, hsa-miR-3157-5p, hsa-miR-5696, hsa-miR-6737-5p, hsa-miR-4781-3p, hsa-miR-6885-3p, hsa-miR-4534, hsa-miR-138-5p, hsa-miR-20a-5p, hsa-miR-1245b-3p, hsa-miR-3960, hsa-miR-3942-3p, hsa-miR-935, hsa-miR-6775-5p, hsa-miR-4704-5p, hsa-miR-548as-5p, hsa-miR-5001-3p, hsa-miR-603,
hsa-miR-6800-5p, hsa-miR-5693, hsa-miR-128-3p, hsa-miR-4724-5p, hsa-miR-6758-3p, hsa-miR-5685, hsa-miR-548s, hsa-miR-181a-2-3p, hsa-miR-518e-5p, hsa-miR-6073, hsa-miR-3617-3p, hsa-miR-5590-3p, hsa-miR-4464, hsa-miR-4424, hsa-miR-664a-5p, hsa-miR-222-3p, hsa-miR-548au-3p, hsa-miR-8089, hsa-miR-508-3p, hsa-miR-4474-5p, hsa-miR-1224-5p, hsa-miR-548ay-5p, hsa-miR-1248, hsa-miR-423-5p, hsa-miR-877-3p,
hsa-miR-3922-5p, hsa-miR-3658, hsa-miR-96-3p, hsa-miR-320e, hsa-miR-644a, hsa-miR-6836-3p, hsa-miR-4252, hsa-miR-450b-3p, hsa-let-7e-3p, hsa-miR-7110-3p, hsa-miR-548ah-3p, hsa-miR-5007-5p, hsa-miR-4749-5p, hsa-miR-6890-5p, hsa-miR-142-3p, hsa-miR-4668-5p, hsa-miR-143-3p, hsa-miR-329-3p, hsa-miR-6848-5p, hsa-miR-3616-3p, hsa-miR-7158-3p, hsa-miR-4694-3p, hsa-miR-548k, hsa-miR-1225-3p, hsa-miR-4666a-3p,
hsa-miR-34c-3p, hsa-miR-20b-3p, hsa-miR-3191-3p, hsa-miR-6502-3p, hsa-miR-8059, hsa-miR-4299, hsa-miR-31-5p, hsa-miR-3681-5p, hsa-miR-4659a-3p, hsa-miR-5584-3p, hsa-miR-3162-3p, hsa-miR-6837-3p, hsa-miR-642a-5p, hsa-miR-642a-3p, hsa-miR-3147, hsa-miR-4691-5p, hsa-miR-4501, hsa-miR-4306, hsa-miR-4263, hsa-miR-1267, hsa-miR-6738-5p, hsa-miR-548m, hsa-miR-6893-3p, hsa-miR-6861-3p, hsa-miR-135b-3p,
hsa-miR-4309, hsa-miR-532-5p, hsa-miR-548ba, hsa-miR-143-5p, hsa-miR-485-3p, hsa-miR-3200-5p, hsa-miR-3973, hsa-miR-379-5p, hsa-miR-4797-5p, hsa-miR-4748, hsa-miR-6876-5p, hsa-miR-4289, hsa-miR-16-5p, hsa-miR-1206, hsa-miR-6802-5p, hsa-miR-4418, hsa-miR-3943, hsa-miR-4436a, hsa-miR-302a-3p, hsa-miR-382-3p, hsa-miR-1305, hsa-miR-4465, hsa-miR-664b-3p, hsa-miR-4799-5p, hsa-miR-6818-5p,
hsa-miR-6740-3p, hsa-miR-8080, hsa-miR-6829-3p, hsa-miR-4780, hsa-miR-487a-5p, hsa-miR-1251-3p, hsa-miR-8071, hsa-miR-1203, hsa-miR-2467-3p, hsa-miR-6165, hsa-miR-1972, hsa-miR-340-5p, hsa-miR-197-3p, hsa-miR-5588-5p, hsa-miR-146b-5p, hsa-miR-450a-5p, hsa-miR-4667-3p, hsa-miR-98-3p, hsa-miR-658, hsa-miR-182-3p, hsa-miR-6090, hsa-miR-31-3p, hsa-miR-4428, hsa-miR-191-5p, hsa-miR-553,
hsa-miR-4277, hsa-miR-4744, hsa-miR-18a-3p, hsa-miR-6075, hsa-miR-3977, hsa-miR-6509-3p, hsa-miR-23b-3p, hsa-miR-1290, hsa-miR-548j-3p, hsa-miR-7843-3p, hsa-miR-4307, hsa-miR-200c-3p, hsa-miR-4512, hsa-miR-6871-5p, hsa-miR-5583-5p, hsa-miR-4435, hsa-miR-630, hsa-miR-4738-3p, hsa-miR-7162-3p, hsa-miR-133a-3p, hsa-miR-545-5p, hsa-miR-4489, hsa-miR-6784-5p, hsa-miR-3609, hsa-miR-497-3p,
hsa-miR-1912-3p, hsa-miR-551a, hsa-miR-4497, hsa-miR-8052, hsa-miR-4647, hsa-miR-548am-5p, hsa-miR-422a, hsa-miR-3917, hsa-miR-5571-3p, hsa-miR-374c-5p, hsa-miR-4256, hsa-miR-548w, hsa-miR-6791-3p, hsa-miR-4706, hsa-miR-423-3p, hsa-miR-4283, hsa-miR-6511b-3p, hsa-miR-542-5p, hsa-miR-548ac, hsa-miR-30b-3p, hsa-miR-2117, hsa-miR-520f-3p, hsa-miR-33b-3p, hsa-miR-3667-5p, hsa-miR-4678,
hsa-miR-670-5p, hsa-miR-3689a-3p, hsa-miR-4719, hsa-miR-218-5p, hsa-miR-3617-5p, hsa-miR-30e-3p, hsa-miR-4635, hsa-miR-6792-5p, hsa-miR-3684, hsa-miR-4518, hsa-miR-4768-3p, hsa-miR-6846-5p, hsa-miR-3074-3p, hsa-miR-1976, hsa-miR-3677-3p, hsa-miR-181b-3p, hsa-miR-4773, hsa-miR-4422, hsa-miR-6835-5p, hsa-miR-3926, hsa-miR-4524b-3p, hsa-miR-1538, hsa-miR-369-3p, hsa-miR-4259, hsa-miR-597-5p,
hsa-miR-5687, hsa-miR-7-2-3p, hsa-miR-4638-3p, hsa-miR-4639-3p, hsa-miR-328-5p, hsa-miR-1272, hsa-miR-4646-3p, hsa-miR-4779, hsa-miR-4429, hsa-miR-607, hsa-miR-615-3p, hsa-miR-204-5p, hsa-miR-6870-5p, hsa-miR-4789-3p, hsa-miR-208a-5p, hsa-miR-6737-3p, hsa-miR-6811-5p, hsa-miR-1237-5p, hsa-miR-642b-3p, hsa-miR-10b-3p, hsa-miR-6731-3p, hsa-miR-5695, hsa-miR-873-5p, hsa-miR-518f-5p, hsa-miR-3913-3p,
hsa-miR-4524a-3p, hsa-miR-1278, hsa-miR-200b-3p, hsa-miR-6760-3p, hsa-miR-4450, hsa-miR-4756-3p, hsa-miR-145-3p, hsa-miR-485-5p, hsa-miR-548x-5p, hsa-miR-4782-3p, hsa-miR-4763-5p, hsa-miR-556-5p, hsa-miR-7158-5p, hsa-miR-6779-3p, hsa-miR-490-5p, hsa-miR-659-5p, hsa-miR-1260a, hsa-miR-6500-3p, hsa-miR-5683, hsa-miR-3664-5p, hsa-miR-4720-5p, hsa-miR-7108-5p, hsa-miR-3619-5p, hsa-miR-660-5p, hsa-miR-192-3p,
hsa-miR-4700-5p, hsa-miR-544b, hsa-miR-765, hsa-miR-574-5p, hsa-miR-5193, hsa-miR-365a-3p, hsa-miR-3186-3p, hsa-miR-631, hsa-miR-567, hsa-miR-3122, hsa-miR-6816-5p, hsa-miR-4481, hsa-miR-6727-3p, hsa-miR-4645-3p, hsa-miR-6891-5p, hsa-miR-513b-3p, hsa-miR-199a-3p, hsa-miR-4764-5p, hsa-miR-1283, hsa-miR-552-5p, hsa-miR-6502-5p, hsa-miR-2115-5p, hsa-miR-4687-3p, hsa-miR-450b-5p, hsa-let-7a-3p,
hsa-miR-8073, hsa-miR-6805-3p, hsa-miR-4670-5p, hsa-miR-6834-5p, hsa-miR-4693-3p, hsa-miR-3911, hsa-miR-6715b-3p, hsa-miR-3190-5p, hsa-miR-301b-5p, hsa-miR-122-5p, hsa-miR-6505-5p, hsa-miR-888-5p, hsa-miR-920, hsa-miR-548e-3p, hsa-miR-1250-3p, hsa-miR-548v, hsa-miR-520c-3p, hsa-miR-7852-3p, hsa-miR-302c-5p, hsa-miR-5581-3p, hsa-miR-4755-5p, hsa-miR-30b-5p, hsa-miR-5579-3p, hsa-miR-1258, hsa-miR-551b-5p,
hsa-miR-6817-5p, hsa-miR-221-5p, hsa-miR-4691-3p, hsa-miR-4433a-3p, hsa-miR-6865-3p, hsa-miR-4282, hsa-miR-891a-5p, hsa-miR-145-5p, hsa-miR-7850-5p, hsa-miR-675-5p, hsa-miR-520a-5p, hsa-miR-939-3p, hsa-miR-6070, hsa-miR-4251, hsa-miR-4803, hsa-miR-4666a-5p, hsa-miR-6766-3p, hsa-miR-7155-3p, hsa-miR-4679, hsa-miR-3175, hsa-miR-514a-3p, hsa-miR-30d-3p, hsa-miR-4483, hsa-miR-6748-5p, hsa-miR-6739-3p,
hsa-miR-544a, hsa-miR-4673, hsa-miR-542-3p, hsa-miR-4747-5p, hsa-miR-675-3p, hsa-miR-3914, hsa-miR-6785-5p, hsa-miR-4729, hsa-miR-6728-5p, hsa-miR-5579-5p, hsa-miR-3663-5p, hsa-miR-3160-5p, hsa-miR-1301-3p, hsa-miR-1910-5p, hsa-miR-2392, hsa-miR-5688, hsa-miR-6797-5p, hsa-miR-3170, hsa-miR-4713-3p, hsa-miR-4772-5p, hsa-miR-4447, hsa-miR-1208, hsa-miR-4436b-3p, hsa-miR-3714, hsa-miR-6752-3p,
hsa-miR-4698, hsa-miR-1245b-5p, hsa-miR-1236-5p, hsa-miR-6827-3p, hsa-miR-186-3p, hsa-miR-6810-3p, hsa-miR-1271-5p, hsa-miR-1224-3p, hsa-miR-5581-5p, hsa-miR-4276, hsa-miR-487a-3p, hsa-miR-3136-3p, hsa-miR-7159-5p, hsa-miR-15a-5p, hsa-miR-6836-5p, hsa-miR-548ae-5p, hsa-miR-4513, hsa-miR-330-3p, hsa-miR-3972, hsa-miR-4656, hsa-miR-6510-5p, hsa-miR-512-3p, hsa-miR-5706, hsa-miR-5196-5p, hsa-miR-7856-5p,
hsa-let-7i-5p, hsa-miR-128-1-5p, hsa-miR-223-3p, hsa-miR-4664-5p, hsa-miR-499b-5p, hsa-miR-3619-3p, hsa-miR-217-5p, hsa-miR-1229-5p, hsa-miR-3145-5p, hsa-miR-4490, hsa-miR-6515-3p, hsa-miR-3689b-3p, hsa-miR-6728-3p, hsa-miR-6748-3p, hsa-miR-4802-3p, hsa-miR-3171, hsa-miR-3927-5p, hsa-miR-5186, hsa-miR-4663, hsa-miR-571, hsa-miR-496, hsa-miR-548au-5p, hsa-miR-1307-3p, hsa-miR-4795-5p, hsa-miR-412-3p,
hsa-miR-367-3p, hsa-miR-4312, hsa-miR-4695-5p, hsa-miR-4310, hsa-miR-208b-5p, hsa-miR-5008-5p, hsa-miR-421, hsa-miR-3152-5p, hsa-miR-4318, hsa-miR-154-5p, hsa-miR-543, hsa-miR-4291, hsa-miR-4287, hsa-miR-4271, hsa-miR-330-5p, hsa-miR-5582-5p, hsa-miR-4444, hsa-miR-3120-5p, hsa-miR-29b-3p, hsa-miR-1294, hsa-miR-5189-5p, hsa-miR-202-3p, hsa-miR-3910, hsa-miR-181b-5p, hsa-miR-6726-5p,
hsa-miR-4451, hsa-miR-4516, hsa-miR-302a-5p, hsa-miR-1471, hsa-miR-5000-5p, hsa-miR-433-5p, hsa-miR-548h-3p, hsa-miR-3928-5p, hsa-miR-6783-3p, hsa-miR-22-5p, hsa-miR-636, hsa-miR-6741-3p, hsa-miR-6758-5p, hsa-miR-449b-5p, hsa-miR-550a-3-5p, hsa-miR-6747-5p, hsa-miR-4670-3p, hsa-miR-4265, hsa-miR-4261, hsa-miR-4662b, hsa-miR-95-5p, hsa-miR-4446-5p, hsa-miR-676-5p, hsa-miR-6819-5p, hsa-miR-1911-3p,
hsa-miR-6838-3p, hsa-miR-3934-5p, hsa-miR-4709-5p, hsa-miR-519a-3p, hsa-miR-2861, hsa-miR-6857-5p, hsa-miR-6717-5p, hsa-miR-6864-5p, hsa-miR-129-1-3p, hsa-miR-6499-3p, hsa-miR-3115, hsa-miR-507, hsa-miR-6798-3p, hsa-miR-6856-3p, hsa-miR-1284, hsa-miR-6513-5p, hsa-miR-194-3p, hsa-miR-9-5p, hsa-miR-96-5p, hsa-miR-4266, hsa-miR-6811-3p, hsa-miR-592, hsa-miR-6856-5p, hsa-miR-6735-5p, hsa-miR-4257,
hsa-miR-664a-3p, hsa-miR-5009-3p, hsa-miR-4423-3p, hsa-miR-4467, hsa-miR-4768-5p, hsa-miR-5589-5p, hsa-miR-620, hsa-miR-548az-5p, hsa-miR-513a-3p, hsa-miR-3123, hsa-miR-4739, hsa-miR-4797-3p, hsa-miR-376a-5p, hsa-miR-605-5p, hsa-miR-7160-5p, hsa-miR-34a-5p, hsa-miR-4999-3p, hsa-miR-10b-5p, hsa-miR-6738-3p, hsa-miR-517a-3p, hsa-miR-3201, hsa-miR-203b-3p, hsa-miR-2113, hsa-miR-1261, hsa-miR-6802-3p,
hsa-miR-4530, hsa-miR-6767-3p, hsa-miR-548c-3p, hsa-miR-1233-3p, hsa-miR-3144-5p, hsa-miR-3150a-3p, hsa-miR-5197-3p, hsa-miR-4777-3p, hsa-miR-8085, hsa-miR-8084, hsa-miR-6858-5p, hsa-miR-3165, hsa-miR-15b-3p, hsa-miR-498-5p, hsa-miR-323a-5p, hsa-miR-6868-3p, hsa-miR-6076, hsa-miR-182-5p, hsa-miR-4723-3p, hsa-miR-134-5p, hsa-miR-4682, hsa-miR-7113-5p, hsa-miR-6837-5p, hsa-miR-5580-3p, hsa-miR-4778-3p,
hsa-miR-4757-5p, hsa-miR-3191-5p, hsa-miR-424-5p, hsa-miR-6743-5p, hsa-miR-4329, hsa-miR-9500, hsa-miR-3143, hsa-miR-6842-5p, hsa-miR-582-5p, hsa-miR-4745-3p, hsa-miR-6757-5p, hsa-miR-3193, hsa-miR-3127-3p, hsa-miR-5697, hsa-miR-7156-3p, hsa-miR-3976, hsa-miR-3160-3p, hsa-let-7e-5p, hsa-miR-576-5p, hsa-miR-152-3p, hsa-miR-4689, hsa-miR-2114-3p, hsa-miR-4525, hsa-miR-323a-3p, hsa-miR-6789-5p,
hsa-miR-6746-3p, hsa-miR-513c-3p, hsa-miR-4703-3p, hsa-miR-4716-5p, hsa-miR-6501-3p, hsa-miR-34a-3p, hsa-miR-892c-5p, hsa-miR-4731-5p, hsa-miR-6894-3p, hsa-miR-4649-5p, hsa-miR-3139, hsa-miR-185-3p, hsa-miR-203a-5p, hsa-miR-3692-5p, hsa-miR-5690, hsa-miR-4659a-5p, hsa-miR-4298, hsa-miR-153-3p, hsa-miR-342-5p, hsa-miR-499a-5p, hsa-miR-329-5p, hsa-miR-4517, hsa-miR-3657, hsa-miR-4712-5p, hsa-miR-548y,
hsa-miR-3661, hsa-miR-873-3p, hsa-miR-4688, hsa-miR-4700-3p, hsa-miR-3690, hsa-miR-518a-5p, hsa-miR-4426, hsa-miR-3978, hsa-miR-6786-5p, hsa-miR-4687-5p, hsa-miR-3151-5p, hsa-miR-922, hsa-miR-651-3p, hsa-miR-523-3p, hsa-miR-6874-3p, hsa-miR-4648
